# fatty acid metabolic process

Organism: Homo sapiens
Source: Gene Ontology annotations
Aspect: biological process
Evidence codes: IBA biological aspect of ancestor; IC inferred by curator; IDA direct assay; IEA electronic annotation; IMP mutant phenotype; ISS sequence or structural similarity; NAS non-traceable author statement; TAS traceable author statement

The chemical reactions and pathways involving fatty acids, aliphatic monocarboxylic acids liberated from naturally occurring fats and oils by hydrolysis.

Genes annotated directly (34):
- AASDH (aminoadipate-semialdehyde dehydrogenase): involved in, ISS
- ABCB11 (ATP binding cassette subfamily B member 11): involved in, ISS; IEA
- ACADSB (acyl-CoA dehydrogenase short/branched chain): involved in, IDA PMID:7698750; IEA
- ACOT11 (acyl-CoA thioesterase 11): involved in, NAS PMID:11696000; IEA
- ACSBG2 (acyl-CoA synthetase bubblegum family member 2): acts upstream of or within, IDA PMID:16371355; IDA PMID:16762313
- ACSF3 (acyl-CoA synthetase family member 3): involved in, IDA PMID:17762044
- ALKBH7 (alkB homolog 7, RNA demethylase): involved in, ISS; IEA
- ANGPTL3 (angiopoietin like 3): involved in, IDA PMID:12565906
- AOAH (acyloxyacyl hydrolase): involved in, IDA PMID:1883828; IDA PMID:29343645
- CD36 (CD36 molecule (CD36 blood group)): involved in, TAS PMID:29111364; TAS
- CPT1A (carnitine palmitoyltransferase 1A): involved in, IBA; IEA
- CPT1B (carnitine palmitoyltransferase 1B): involved in, ISS; IBA; IEA
- CROT (carnitine O-octanoyltransferase): involved in, IMP PMID:21619872; IEA
- CYP1A1 (cytochrome P450 family 1 subfamily A member 1): involved in, IDA PMID:15041462; IEA
- CYP4A11 (cytochrome P450 family 4 subfamily A member 11): involved in, TAS PMID:7679927; TAS
- CYP4F11 (cytochrome P450 family 4 subfamily F member 11): involved in, IDA PMID:18065749
- ECHDC3 (enoyl-CoA hydratase domain containing 3): involved in, ISS
- FASN (fatty acid synthase): involved in, IDA PMID:26851298; TAS PMID:7835891; IEA
- GGT1 (gamma-glutamyltransferase 1): involved in, IDA (has input leukotriene C4) PMID:21447318
- GGT5 (gamma-glutamyltransferase 5): involved in, IDA (has input leukotriene C4) PMID:21447318
- HACL1 (2-hydroxyacyl-CoA lyase 1): involved in, IDA PMID:28289220; IEA
- LPL (lipoprotein lipase): involved in, IDA PMID:11342582; IDA PMID:27578112
- MECR (mitochondrial trans-2-enoyl-CoA reductase): involved in, IDA PMID:12654921; IMP PMID:27817865; IBA
- MSMO1 (methylsterol monooxygenase 1): involved in, TAS PMID:8663358
- NAAA (N-acylethanolamine acid amidase): involved in, IDA PMID:15655246; IDA PMID:30301806; IEA
- PCCA (propionyl-CoA carboxylase subunit alpha): involved in, NAS PMID:29033250
- PCCB (propionyl-CoA carboxylase subunit beta): involved in, NAS PMID:29033250
- PER2 (period circadian regulator 2): involved in, ISS
- PNPLA8 (patatin like domain 8, phospholipase A2): involved in, IDA PMID:10744668
- SGPL1 (sphingosine-1-phosphate lyase 1): involved in, IDA PMID:24809814
- SLC27A4 (solute carrier family 27 member 4): acts upstream of or within, IDA PMID:25603556
- THEM4 (thioesterase superfamily member 4): involved in, IDA PMID:22871024; IBA
- UGT1A7 (UDP glucuronosyltransferase family 1 member A7): involved in, IDA PMID:20610558
- UGT1A8 (UDP glucuronosyltransferase family 1 member A8): involved in, IC PMID:19996319; IDA PMID:20610558

Genes annotated directly: involved in, IEA (46):
ACOT12 CRYL1 TBXAS1 ACOXL SLC27A2 ACAT2 FABP2 PEDS1 ACOT9 PHYH FABP3 ACOT1 HAO2 ACSL5 ACOX3 ACOX1 CYP2C19 CYP2D6 CYP2S1 HADH ACSL6 CYP4V2 FAAH ACOT2 ASAH1
ACOT8 PPARA HADHA CYP2E1 ACSL1 ACOT6 CYP3A4 SLC27A3 CYP4F8 PM20D1 ACOT7 EHHADH ACOX2 CRAT PLA2G4D SLC27A5 ACAD9 SLC27A6 FA2H FADS6 AMACR

Genes annotated directly: involved in, TAS (5):
ACSL3, ACSL4, CYP2J2, CYP4B1, CYP4F12

Genes annotated directly: involved in, IBA (9):
ACBD4, ACBD5, ACBD7, ACSF2, BAAT, CPT1C, DBI, DECR2, HSD17B10

Shown not to apply (1):
- CPT1C : involved in, ISS

Complexes and other annotated entities (1):
- Mitochondrial propionyl-CoA carboxylase complex: involved in, NAS PMID:29033250

Further genes annotated to more specific terms (191):
ABCD1, ABCD2, ABCD3, ABCD4, ABHD1, ABHD12, ABHD2, ABHD3, ABHD6, ACAA1, ACAA2, ACACA, ACACB, ACAD10, ACAD11, ACADL, ACADM, ACADS, ACADVL, ACAT1, ACLY, ACOT4, ACSBG1, ACSM1, ACSM2A,
ACSM2B, ACSM3, ACSM4, ACSM5, ACSM6, ACSS1, ACSS2, ADH4, ADH5, ADH7, ADIPOQ, ADIPOR1, ADIPOR2, ADTRP, AIG1, AKR1B1, AKR1C1, AKR1C2, AKR1C3, AKR1C4, ALOX12, ALOX12B, ALOX15, ALOX15B, ALOX5,
ALOXE3, ASAH2, AUH, AWAT1, BDH2, C1QTNF9, C1QTNF9B, CBR1, CBR4, CD74, CES1, CES1P1, CES2, CPT2, CTHRC1, CYGB, CYP1A2, CYP1B1, CYP2A13, CYP2A6, CYP2A7, CYP2B6, CYP2C18, CYP2C8, CYP2C9,
CYP2D7, CYP2F1, CYP2U1, CYP4A22, CYP4F2, CYP4F3, CYP4Z1, DAGLA, DAGLB, DECR1, DEGS1, ECH1, ECHDC1, ECHDC2, ECHS1, ECI1, ECI2, ELOVL1, ELOVL2, ELOVL3, ELOVL4, ELOVL5, ELOVL6, ELOVL7, EPHX1,
ETFA, ETFB, ETFDH, FAAH2, FADS1, FADS2, FADS2B, FADS3, GCDH, GPX1, GPX4, GSTA1, GSTM1, GSTM2, GSTM4, GSTP1, HACD1, HACD2, HACD3, HACD4, HACL2, HADHB, HAO1, HPGD, HPGDS,
HSD17B12, HSD17B4, HSD17B8, HTD2, IVD, LEP, LIAS, LIPC, LIPG, LIPT2, LOC344967, LPIN1, LPIN2, LPIN3, LTC4S, MCAT, MCEE, MGLL, MGST3, MIF, MLYCD, MTLN, NDUFAB1, NUDT19, OLAH,
OXSM, PECR, PEX13, PEX2, PLA2G10, PLA2G15, PLA2G1B, PLA2G2F, PLA2G4A, PLA2G4B, PLA2G4C, PNLIP, PNLIPRP1, PNLIPRP2, PNLIPRP3, PNPLA3, POR, PPARD, PPARGC1A, PRXL2B, PTGDS, PTGES, PTGES2, PTGES3, PTGIS,
PTGR1, PTGR2, PTGR3, PTGS1, PTGS2, SCD, SCD5, SCP2, SIGMAR1, SLC25A17, SLC27A1, TECR, TECRL, TMEM135, TNFRSF1A, XBP1

Identifier: GO:0006631
Synonyms: fatty acid metabolism
Parent terms: is a lipid metabolic process; is a monocarboxylic acid metabolic process
Child terms with annotated genes: very long-chain fatty acid metabolic process (32); long-chain fatty acid metabolic process (111); fatty acid biosynthetic process (112); fatty acid catabolic process (82); lipoate metabolic process (2); lipoxygenase pathway (10); fatty acid oxidation (78); unsaturated fatty acid metabolic process (100); short-chain fatty acid metabolic process (14); medium-chain fatty acid metabolic process (14); methyl-branched fatty acid metabolic process (4)
